# Bartter syndrome, type 3

Organism: Homo sapiens
Source: DisGeNET, all sources
Class: Disease or Syndrome

Score 0.3 or more (1):
CLCNKB

Score 0.1 to 0.3 (1):
CLCNKA

Score below 0.1, mostly text-mined (7):
SLC12A3 FGL1 HPS1 KCNJ1 SLC12A1 SLC12A2 AP3B1

UMLS: C1846343
